# Agpat3

Organism: Mus musculus
Source: miEAA, NPInter mature

microRNAs (6):
- mmu-miR-18a-3p
- mmu-miR-18b-5p
- mmu-miR-27b-3p
- mmu-miR-686
- mmu-miR-1954
- mmu-miR-137-3p
